Organism: Homo sapiens
Source: Harmonizome dataset GO Biological Process Annotations
Set type: biological process
Association: gene-biological process associations from curated gene annotations
Measurement: association by literature curation

Genes (10):
ANKRD17, BIRC2, BIRC3, C1QBP, DDX60, DHX58, NLRX1, TRIM15, TSPAN6, USP17L2

Set: regulation of viral-induced cytoplasmic pattern recognition receptor signaling pathway
Any process that modulates the frequency, rate or extent of the series of molecular signals generated as a consequence of a virus or viral RNA binding to a pattern recognition receptor (PRR) located in the cytoplasm. (Gene Ontology, GO_0039531)
Link: http://amigo.geneontology.org/amigo/term/GO:0039531
